# Tumors of Adrenal Cortex

Organism: Homo sapiens
Source: DisGeNET, all sources
Class: Neoplastic Process

Score 0.3 or more (3):
TP53, GNAI2, PRKAR1A

Score 0.1 to 0.3 (6):
CDKN2A IDH1 IDH2 MDM2 PTEN CHEK2

Score below 0.1, mostly text-mined (65):
IGF2 IGF1 POMC TCF21 IGFBP2 INHA CORO7 ACTB NR0B1 AKR1B1 ANXA6 APC BMP2 BMP5 BUB1B CCND2 CDH1 CDK2 CDK3 CDK4 CDKN1C CGA CGB3 CYP19A1 CYP21A2
DDX5 ESRRA FGFR4 NR5A1 GHR GIP GNAS GRB10 HTC2 IGF1R MC2R NF1 CCN3 PPARG PRKCA PRKCB RARRES2 RET THBS1 TKT TOP2A VEGFA AIP CCNB2 AURKB
PCLAF DLGAP5 KHDRBS1 POLD3 KCNQ1OT1 RASSF1 WIF1 AKR1B10 GATAD2B PINK1 CGB5 CGB8 PRRT2 SLCO6A1 GSTK1

UMLS: C0001618
